Organism: Candida dubliniensis CD36
Source: Gene Ontology annotations
Aspect: biological process
Evidence codes: IEA electronic annotation

Genes annotated directly: acts upstream of or within, IEA (8):
HYS2, POL3, POL30, RFC1, RFC2, RFC3, RFC4, RFC5

Further genes annotated to more specific terms (6):
- CD36_06220 (chromatin-binding protein)
- CD36_80760 (DNA ligase (ATP))
- DNA2 (bifunctional ATP-dependent DNA helicase/ssDNA endodeoxyribonuclease)
- PIF1 (DNA helicase)
- POL2 (DNA polymerase epsilon catalytic subunit)
- PSF1 (DNA replication protein)

GO term: DNA strand elongation involved in DNA replication
The process in which an existing DNA strand is extended by activities including the addition of nucleotides to the 3' end of the strand, complementary to an existing template, as part of DNA replication.
Identifier: GO:0006271
Synonyms: DNA replication elongation
Parent terms: is a DNA strand elongation; part of DNA-templated DNA replication
Child terms with annotated genes: leading strand elongation (1); lagging strand elongation (5); DNA strand elongation involved in cell cycle DNA replication (5)
